Gene list: mmu-miR-3093-5p
Species: Mus musculus
Database: Enrichr library miRTarBase 2017
Set type: experimentally supported targets of a microRNA
Resource: http://mirtarbase.mbc.nctu.edu.tw/

Genes (13):
Amotl1, Bcl11b, Eps15, Fyn, Idua, Itpk1, Lbh, Nrl, LINC00598, Midn, Sox3, Taf7, Ube2v2
